Organism: Homo sapiens
Source: Harmonizome dataset COSMIC Cell Line Gene CNV Profiles
Set type: cell line
Association: gene-cell line associations by copy number variation of gene across cell lines
Measurement: copy number variation by microarray

High copy number (12):
AKIRIN1, SNORA55, PPIEL, PABPC4, HEYL, NT5C1A, BMP8A, HPCAL4, OXCT2, PPIE, BMP8B, TRIT1

Low copy number (2):
RHD, FAM86DP

Set: NCI-H378
disease: carcinoma; classic small cell lung cancer (lung primary) (Cell Line Ontology, CLO_0008086)
